positive regulation of muscle atrophy (GO:0014737)
Mus musculus, miEAA, GO Annotations indirect mature

microRNAs (17):
mmu-miR-410-3p, mmu-miR-9-5p, mmu-miR-590-3p, mmu-miR-223-3p, mmu-miR-297a-5p, mmu-miR-19b-3p, mmu-miR-301b-3p, mmu-miR-20a-5p, mmu-miR-212-3p, mmu-miR-344e-3p, mmu-miR-344d-3p, mmu-miR-34a-3p, mmu-miR-17-5p, mmu-miR-24-3p, mmu-miR-182-5p, mmu-miR-132-3p, mmu-miR-26a-5p
